Organism: Rattus norvegicus
Source: Rat Genome Database disease ontology annotations
Evidence codes: ISO sequence orthology; ISS sequence or structural similarity

Genes annotated directly (2):
- Etfa (electron transfer flavoprotein subunit alpha): ISO from ClinVar PMID:31690835
- Sugct (succinylCoA:glutarate-CoA transferase): ISO from CTD; ISO from OMIM; ISO from ClinVar PMID:18925613; 1 more

Disease: glutaric acidemia type 3
A peroxisomal disease characterized by isolated accumulation of glutaric acid in the absence of other clinical phenotype that has material basis in homozygous or compound heterozygous mutation in the SUGCT gene on chromosome 7p14.1.
Identifier: DOID:0112246
Synonyms: GA3; GA III; glutaric aciduria 3; Glutaric Aciduria III; glutaric aciduria type 3; Glutaryl-CoA Oxidase Deficiency
Parent terms: is a autosomal recessive disease; is a Glutaric Aciduria; is a peroxisomal disease
